Oleamide
Homo sapiens, DSigDB

Evidence: ChEMBL activity

Targets (2):
- TP53 (tumor protein p53): Potency 31622.8 nM
- CYP1A2 (cytochrome P450 family 1 subfamily A member 2): AC50 6309.57 nM
